Set: VIM
Species: Homo sapiens
Database: Enrichr library BioPlex 2017
Set type: proteins that physically interact with the named protein or belong to its complex
Resource: http://bioplex.hms.harvard.edu/

Genes (15):
CAPN1, DES, EPPK1, GAN, GFAP, GXYLT1, IDE, INA, NEFL, NEFM, NES, PRMT8, RSPRY1, SYNC, UBR1
